Disease: cerebellar ataxia, impaired intellectual development, and dysequilibrium syndrome 2
Species: Homo sapiens
Database: Alliance of Genome Resources disease annotations
Description: A cerebellar ataxia, impaired intellectual development, and dysequilibrium syndrome that has material basis in homozygous mutation in the WDR81 gene on chromosome 17p13.3.
Identifier: DOID:0070557
Synonyms: CAMRQ2; CAMRQ syndrome 2; cerebellar ataxia and mental retardation with or without quadrupedal locomotion 2; CEREBELLAR ATAXIA, INTELLECTUAL DISABILITY, AND DYSEQUILIBRIUM SYNDROME 2; cerebellar ataxia, mental retardation, and disequilibrium syndrome 2; cerebellar ataxia, mental retardation, and dysequilibrium syndrome 2
Parent terms: is a cerebellar ataxia, impaired intellectual development, and dysequilibrium syndrome
Evidence codes: IAGP association of genotype and phenotype

Associated genes (1):
- WDR81 (WD repeat domain 81): implicated, IAGP
